Disease: spermatogenic failure 48
Species: Danio rerio
Database: Alliance of Genome Resources disease annotations
Description: A spermatogenic failure that is characterized by impaired spermatogenesis, primarily occurring at meiosis that has material basis in homozygous or compound heterozygous mutation in M1AP on chromosome 2p13.1.
Identifier: DOID:0112176
Synonyms: M1AP-related condition; SPGF48
Parent terms: is a autosomal recessive disease; is a spermatogenic failure; is a azoospermia
Evidence codes: IEA electronic annotation

Associated genes (1):
- m1ap (meiosis 1 associated protein): implicated via orthology, IEA based on M1AP (Hsa)
